Organism: Drosophila melanogaster
Source: FlyEnrichr library GO Biological Process GeneRIF
Set type: genes linked to the term through PubMed papers that mention both

Genes (15):
- PGRP-LC (Peptidoglycan recognition protein LC)
- drpr (draper)
- vvl (ventral veins lacking)
- Tl (Toll)
- imd (immune deficiency)
- grh (grainy head)
- Ire1 (Inositol-requiring enzyme-1)
- CrebA (Cyclic-AMP response element binding protein A)
- PGRP-LE (Peptidoglycan recognition protein LE)
- Xbp1 (X box binding protein-1)
- mir-964 (mir-964 stem loop)
- Drs (Drosomycin)
- Rel (Relish)
- Mmp1 (Matrix metalloproteinase 1)
- PGRP-LB (Peptidoglycan recognition protein LB)

Set: activation of innate immune response (GO:0002218)
